# protein deglycase activity

Organism: Danio rerio
Source: Gene Ontology annotations
Aspect: molecular function
Evidence codes: ISS sequence or structural similarity

Catalysis of the removal of a sugar or dicarbonyl from a glycated L-arginine, L-lysine or L-cysteine residue within proteins that have been attacked and modified by glyoxal or 2-oxopropanal.

Genes annotated directly (1):
- park7 (parkinson protein 7): enables, ISS

Shown not to apply (1):
- park7 : enables, ISS

Identifier: GO:0036524
Synonyms: glyoxylase III
Parent terms: is a hydrolase activity, acting on carbon-nitrogen (but not peptide) bonds, in linear amides; is a catalytic activity, acting on a protein
